MYCBP (Homo sapiens): relations recorded in MSigDB transcription factor motif sets

MYCBP has its expression controlled by LEF1; MIF; MYOD1; NR3C1; REPIN1; TFAP4; TFDP1; UBP1; ZBTB14.